Dent disease 1
Rattus norvegicus, Alliance of Genome Resources disease annotations

A Dent disease that is characterized by manifestations of complex proximal tubule dysfunction with low-molecular-weight proteinuria, hypercalciuria, nephrolithiasis, nephrocalcinosis, and progressive renal failure and that has material basis in mutation in the CLCN5 gene on chromosome Xp11. Extra-renal involvement is absent.

Identifier: DOID:0081453
Synonyms: DENT1; DENT DISEASE TYPE 1; Hypercalciuric Urolithiasis, X-Linked; Nephrolithiasis 2; Nephrolithiasis, hypercalciuria, x-linked; Nephrolithiasis, Hypercalciuric, X-Linked
Parent terms: is a Dent disease
Evidence codes: IEA electronic annotation

Associated genes (1):
- Clcn5 (Cl-/H+ antiporter 5): implicated via orthology, IEA based on CLCN5 (Hsa)
